ionic stress resistance: increased (tetramethylammonium)
Saccharomyces cerevisiae S288C, Saccharomyces Genome Database phenotype annotations

Parent terms: is a ionic stress resistance: increased

Genes whose perturbation gives this phenotype (2):
- PTK2 (protein kinase PTK2): null, classical genetics, increased tolerance to tetramethylammonium at concentrations toxic to wt cells PMID:38053573
- SIS2 (phosphopantothenoylcysteine decarboxylase complex subunit SIS2): overexpression, classical genetics PMID:16956380
